Organism: Sus scrofa
Source: Gene Ontology annotations
Aspect: biological process
Evidence codes: IEA electronic annotation

Genes annotated directly (1):
- UOX (urate oxidase): involved in, IEA

Further genes annotated to more specific terms (74):
- TPI1 (triosephosphate isomerase 1)
- UCP2 (uncoupling protein 2)
- PKM (pyruvate kinase M1/2)
- PGK2 (phosphoglycerate kinase 2)
- SAMHD1 (SAM and HD domain containing deoxynucleoside triphosphate triphosphohydrolase 1)
- SARM1 (sterile alpha and TIR motif containing 1)
- ALDOB (aldolase, fructose-bisphosphate B)
- PDE4B (phosphodiesterase 4B)
- PFKM (phosphofructokinase, muscle)
- DNPH1 (2'-deoxynucleoside 5'-phosphate N-hydrolase 1)
- PDE2A (phosphodiesterase 2A)
- PFKP (phosphofructokinase, platelet)
- ENO1 (enolase 1)
- ALDOC (aldolase, fructose-bisphosphate C)
- HPRT1 (hypoxanthine phosphoribosyltransferase 1)
- NT5DC4 (5'-nucleotidase domain containing 4)
- GDA (guanine deaminase)
- PDE4D (phosphodiesterase 4D)
- ADA (adenosine deaminase)
- NT5C2 (5'-nucleotidase, cytosolic II)
- NME1 (NME/NM23 nucleoside diphosphate kinase 1)
- ACAT1 (acetyl-CoA acetyltransferase 1)
- BPGM (bisphosphoglycerate mutase)
- HK1 (hexokinase 1)
- VNN1 (vanin 1)
- NT5M (5',3'-nucleotidase, mitochondrial)
- NT5C1A (5'-nucleotidase, cytosolic IA)
- NUDT12 (nudix hydrolase 12)
- ADPGK (ADP dependent glucokinase)
- GPI (glucose-6-phosphate isomerase)
- GAPDHS (glyceraldehyde-3-phosphate dehydrogenase, spermatogenic)
- PFKL (phosphofructokinase, liver type)
- DPYD (dihydropyrimidine dehydrogenase)
- MLYCD (malonyl-CoA decarboxylase)
- MMUT (methylmalonyl-CoA mutase)
- ENTPD4 (ectonucleoside triphosphate diphosphohydrolase 4)
- PGAM1 (phosphoglycerate mutase 1)
- URAD (ureidoimidazoline (2-oxo-4-hydroxy-4-carboxy-5-) decarboxylase)
- NT5E (5'-nucleotidase ecto)
- NUDT15 (nudix hydrolase 15)
- PGAM2 (phosphoglycerate mutase 2)
- PDE4A (phosphodiesterase 4A)
- NNMT (nicotinamide N-methyltransferase)
- PDE8A (phosphodiesterase 8A)
- PFKFB2 (6-phosphofructo-2-kinase/fructose-2,6-biphosphatase 2)
- PDE8B (phosphodiesterase 8B)
- NT5C1B (5'-nucleotidase, cytosolic IB)
- ENPP4 (ectonucleotide pyrophosphatase/phosphodiesterase 4)
- ABCD1 (ATP binding cassette subfamily D member 1)
- ENO2 (enolase 2)
- NT5C (5', 3'-nucleotidase, cytosolic)
- MAPDA (N6-Methyl-AMP deaminase)
- ENTPD1 (ectonucleoside triphosphate diphosphohydrolase 1)
- ENO3 (enolase 3)
- ENO4 (enolase 4)
- GAPDH (glyceraldehyde-3-phosphate dehydrogenase)
- PDE9A (phosphodiesterase 9A)
- ADA2 (adenosine deaminase 2)
- NUDT7 (nudix hydrolase 7)
- PARP14 (poly(ADP-ribose) polymerase family member 14)
- PKLR (pyruvate kinase L/R)
- NUDT8 (nudix hydrolase 8)
- HK3 (hexokinase 3)
- NUDT17 (nudix hydrolase 17)
- PGK1 (phosphoglycerate kinase 1)
- XDH (xanthine dehydrogenase)
- HKDC1 (hexokinase domain containing 1)
- HK2 (hexokinase 2)
- HINT1 (histidine triad nucleotide binding protein 1)
- ALDOA (aldolase, fructose-bisphosphate A)
- NUDT18 (nudix hydrolase 18)
- FITM2 (fat storage inducing transmembrane protein 2)
- NUDT19 (nudix hydrolase 19)
- PDE4C (phosphodiesterase 4C)

GO term: purine-containing compound catabolic process
The chemical reactions and pathways resulting in the breakdown of a purine-containing compound, i.e. any compound that contains purine or a formal derivative thereof.
Identifier: GO:0072523
Synonyms: purine and derivative catabolic process; purine-containing compound breakdown; purine-containing compound catabolism; purine-containing compound degradation
Parent terms: is a catabolic process; is a purine-containing compound metabolic process
Child terms with annotated genes: purine nucleobase catabolic process (5); purine nucleoside catabolic process (7); purine nucleotide catabolic process (60); coenzyme A catabolic process (4); urate catabolic process (2); fatty-acyl-CoA catabolic process (6); acetyl-CoA catabolic process (3); succinyl-CoA catabolic process (3); malonyl-CoA catabolic process (4)
